Organism: Drosophila melanogaster
Source: Gene Ontology annotations
Aspect: biological process
Evidence codes: IBA biological aspect of ancestor

Genes annotated directly (2):
- Mer (Merlin): involved in, IBA
- Moe (Moesin): involved in, IBA

GO term: positive regulation of protein localization to early endosome
Any process that activates or increases the frequency, rate or extent of protein localization to early endosome.
Identifier: GO:1902966
Synonyms: positive regulation of protein localisation in early endosome; positive regulation of protein localisation to early endosome; positive regulation of protein localization in early endosome; up regulation of protein localisation in early endosome; up regulation of protein localisation to early endosome; up regulation of protein localization in early endosome
Parent terms: is a regulation of protein localization to early endosome; is a positive regulation of protein localization to endosome
Regulates: positively regulates protein localization to early endosome
